# hsa-miR-503

Organism: Homo sapiens
Source: Harmonizome dataset TargetScan Predicted Conserved microRNA Targets
Set type: microRNA
Association: target gene-microRNA associations predicted using conserved miRNA seed sequences
Measurement: association by computational motif search

microRNA 503. microRNAs (miRNAs) are short (20-24 nt) non-coding RNAs that are involved in post-transcriptional regulation of gene expression in multicellular organisms by affecting both the stability and translation of mRNAs. miRNAs are transcribed by RNA polymerase II as part of capped and polyadenylated primary transcripts (pri-miRNAs) that can be either protein-coding or non-coding. The primary transcript is cleaved by the Drosha ribonuclease III enzyme to produce an approximately 70-nt stem-loop precursor miRNA (pre-miRNA), which is further cleaved by the cytoplasmic Dicer ribonuclease to generate the mature miRNA and antisense miRNA star (miRNA*) products. The mature miRNA is incorporated into a RNA-induced silencing complex (RISC), which recognizes target mRNAs through imperfect base pairing with the miRNA and most commonly results in translational inhibition or destabilization of the target mRNA. The RefSeq represents the predicted microRNA stem-loop. [provided by RefSeq, Sep 2009] (NCBI Entrez Gene Database, 574506)

Genes (385):
CLYBL, ZNF423, LURAP1L, FSTL4, RICTOR, RAD9A, PABIR1, USP2, KIF1C, HOXD1, CACNA1I, IGF1, PPFIA3, MAPK8IP2, PTK7, PTPN12, AP3D1, TLN1, ZER1, IRF2BP2, SLC20A2, PLAG1, KPNA3, MPRIP, CMC4,
TNRC6B, G2E3, ZNF217, CCNE1, ASH1L, TMC7, RUBCNL, INSR, N4BP1, CD28, KIF21A, CBX2, KANK1, FGF7, NAA15, ZNF367, SMAD7, KIF23, FCHSD2, MGAT4A, FGF2, PEX13, TENM2, TMCC1, BMPR1A,
WNT3A, USP25, OMG, HECTD1, PTH, SYDE2, TRAK1, RALGAPB, ANLN, LCA5, PRDM4, JARID2, PIP4P2, CMPK1, RPS6KA6, PHOX2B, KCNK10, ZBTB41, ACVR2B, RTN4, ARHGAP20, ZC3H6, ESRP1, CD2AP, HSPE1-MOB4,
KDSR, MOB4, TRIM36, ATXN2, RREB1, TMEM74B, AQP11, CFAP45, ZMYM2, C1orf21, WSB1, HELZ, CHPF, TRIM37, CHEK1, CLDN12, RAB9B, PURA, DCLK1, C12orf76, MBNL2, SLC35G1, STOX2, ZNF622, CDC37L1,
RIF1, ARL5B, GAN, LRRC58, CDK17, SIPA1L2, SMURF1, PLAGL1, SMURF2, SFXN1, OCRL, NAPG, FAM135A, PI4K2B, GLCE, ZNF282, IRAK2, SLC2A3, SLC2A14, WIPI2, VEGFA, MYLK, THUMPD1, PNRC2, CBX4,
ADAMTS1, SGK1, SRPRA, EPHA7, KCNJ2, MED26, DESI1, ZBTB39, GPR63, EYA1, PRRC2C, ST8SIA3, PPP1R11, ZHX3, ENTREP2, ARPP19, LRRK1, EIF4G1, PPM1H, CACUL1, OSCP1, SALL1, BTRC, GAREM1, UBE4B,
LARP1, WEE1, PCDH9, RNF41, FOSL1, YTHDC1, ACTR2, SEPTIN2, CDCA4, PAM, RASGEF1B, PARD6B, CPEB3, SLC4A4, PRR11, SOBP, PISD, PIK3R1, DNAJA2, MKNK1, EIF4E, RECK, KIF5A, ZNRF2, PDCD4,
KIF5C, CXCL10, KCNQ5, SLC24A3, NISCH, SNRK, YOD1, DIXDC1, STYX, NEBL, LRCH4, PLPP1, FBXW7, PARM1, PTPRR, TLE4, PPP3CB, DYRK1B, NOS1, ZNF449, CPEB2, TMEM245, CDC42SE2, TSPYL2, MYB,
SLC13A3, SYT3, MYO5A, SOX5, HTR4, GLS2, MAP2K1, HNRNPA1, SETD1B, RAF1, DDX3X, GABARAPL1, WNT4, DENND4A, NFE2L1, CNTNAP1, AKAP11, TNFSF13B, SPAG7, PIP4P1, MIGA1, MAFB, NKD1, RNF138, IKBKB,
PIK3C2A, SOCS6, PDAP1, CCNYL1, ZNF362, TRABD2B, CNNM2, PLEKHA1, IHH, PELI3, SPTBN2, VPS37C, FRY, CASR, ZNF697, ZC3H11A, C2orf72, ELMOD1, TMEM248, CYP26B1, HECTD4, DCTN5, CDK5R1, ERLIN2, CCND2,
PWWP2B, MOB3B, PAFAH1B2, IPO7, CC2D1B, CBFA2T3, PTPRD, DNAJC16, ANKS1A, GNAI3, BPTF, TLK1, CCND3, PHACTR2, HSPG2, ACSL4, SEMA6D, GPR88, E2F3, RIPOR2, CCND1, EXTL3, PNPLA6, PPM1D, RAPGEF2,
IGF1R, NYNRIN, DCP1A, SLC12A2, SKI, TNPO1, DCAF10, PTPN3, SCAI, EPB41L4B, POU2F1, LMTK1, TLL1, MNT, FAM110C, ELL2, ZNF629, UBN2, CDC25A, CNOT6L, CAPN6, CCDC6, PAPPA, CHAC1, AK4,
ADORA2A, MYBL1, SETD6, PCDHAC1, CREB5, PCDHAC2, XPO4, PCDHA13, PCDHA12, PCDHA11, PCDHA2, PCDHA1, PCDHA6, PCDHA7, PCDHA5, PCDHA10, PCDHA3, PCDHA4, PCDHA8, PCDHA9, GRK3, ANKRD13B, BCL11B, CHD9, HMGA2,
CLCN5, EFNB2, QKI, PPP2R5C, ZMAT3, UNC13A, FBXO33, DCAF7, NF1, NUP50, USP31, INSYN2A, ZBTB46, ZFHX4, USP12, STRN, MIB1, ARHGAP32, SNTB2, IPPK, DENND1B, TFCP2L1, SPRED1, RUNX1T1, RNF144B,
TMEM170B, NAV1, FHDC1, CREBRF, TMEM178B, CTDSPL, APLN, IPO9, CBX5, SENP5, ADGRL1, VAPB, MIDN, CEP350, UHMK1, TMEM229B, NUFIP2, PTGR3, PGM2L1, MTMR3, NMNAT2, FOXK1, HIPK2, TAOK1, BCL2,
PSKH1, NEURL1B, FOXP2, CACNA1E, DLGAP2, NOL4L, FBXL18, NECTIN1, LPP, BSN

Link: http://www.targetscan.org/cgi-bin/targetscan/vert_70/targetscan.cgi?mirg=hsa-miR-503
